# O-acyl-L-carnitine transmembrane transport

Organism: Gallus gallus
Source: Gene Ontology annotations
Aspect: biological process
Evidence codes: IEA electronic annotation

The process in which O-acyl-L-carnitine is transported across a membrane.

Genes annotated directly (2):
- SLC25A20 (solute carrier family 25 member 20): involved in, IEA
- SLC25A29 (solute carrier family 25 member 29): involved in, IEA

Identifier: GO:1902616
Synonyms: O-acylcarnitine transmembrane transport
Parent terms: is a quaternary ammonium group transport; is a transmembrane transport
